monoatomic ion homeostasis (GO:0050801)
Mus musculus, miEAA, GO Annotations indirect mature

microRNAs (37):
- mmu-miR-505-5p
- mmu-miR-26a-5p
- mmu-miR-449a-5p
- mmu-miR-1199-5p
- mmu-miR-19b-3p
- mmu-miR-17-5p
- mmu-miR-10b-5p
- mmu-miR-362-5p
- mmu-miR-363-5p
- mmu-miR-1896
- mmu-miR-339-5p
- mmu-miR-9-5p
- mmu-miR-34c-5p
- mmu-miR-223-3p
- mmu-miR-541-5p
- mmu-let-7b-5p
- mmu-miR-10a-5p
- mmu-miR-292a-5p
- mmu-miR-301b-3p
- mmu-miR-449c-5p
- mmu-miR-290a-5p
- mmu-miR-324-3p
- mmu-miR-298-5p
- mmu-miR-136-5p
- mmu-miR-546
- mmu-miR-376c-3p
- mmu-miR-3089-5p
- mmu-miR-101c
- mmu-miR-149-5p
- mmu-miR-875-3p
- mmu-miR-297a-5p
- mmu-miR-706
- mmu-miR-34b-5p
- mmu-miR-709
- mmu-miR-449b
- mmu-miR-1195
- mmu-miR-34a-5p
